# PMC2872667__F3

Organism: Homo sapiens
Source: Harmonizome dataset PFOCR Pathway Figure Associations 2024
Set type: pathway
Association: protein-pathway associations extracted from figures in published literature
Measurement: association by literature curation

Skeletal Site-Related Variation in Human Trabecular Bone Transcriptome and Signaling (Pathway Figure Optical Character Recognition, )

Genes (16):
ADAM12, PTN, FZD7, BGLAP, NCAM1, CXCR4, MUC20, NIN, FGFR2, EGFR, CAV2, FGFR1, RUNX2, DOCK1, FN1, CDH2

Study: PMC2872667
Link: https://pfocr.wikipathways.org/figures/PMC2872667__F3.html
